Organism: Homo sapiens
Source: DISEASES (Jensen lab), knowledge channel; confidence from 1 to 5

Genes annotated directly (1):
- ABAT (4-aminobutyrate aminotransferase): confidence 5, MedlinePlus

Term: Edwards syndrome
A chromosomal duplciation syndrome that is characterized by slow growth before birth and a low birth weight and that has material basis in three copies of chromosome 18.
Identifier: DOID:1085
Synonyms: complete trisomy 18 syndrome; E3 trisomy; mosaic trisomy 18 syndrome; trisomy 18; trisomy 18 syndrome; trisomy E syndrome
Parent terms: is a Trisomy
